Pancreatic adenocarcinoma pathway
Homo sapiens, miEAA, miRPathDB WikiPathways mature

microRNAs (172):
hsa-let-7a-3p, hsa-let-7a-5p, hsa-let-7f-2-3p, hsa-let-7g-5p, hsa-miR-1-5p, hsa-miR-101-3p, hsa-miR-106a-5p, hsa-miR-106b-5p, hsa-miR-107, hsa-miR-10b-5p, hsa-miR-1178-3p, hsa-miR-122-5p, hsa-miR-1233-5p, hsa-miR-124-3p, hsa-miR-125a-5p, hsa-miR-125b-5p, hsa-miR-126-3p, hsa-miR-128-3p, hsa-miR-1301-5p, hsa-miR-132-3p, hsa-miR-133a-3p, hsa-miR-133a-5p, hsa-miR-133b, hsa-miR-134-5p, hsa-miR-138-5p,
hsa-miR-140-5p, hsa-miR-141-3p, hsa-miR-142-5p, hsa-miR-143-3p, hsa-miR-145-5p, hsa-miR-146a-5p, hsa-miR-146b-5p, hsa-miR-147a, hsa-miR-148a-3p, hsa-miR-152-3p, hsa-miR-155-3p, hsa-miR-155-5p, hsa-miR-15a-5p, hsa-miR-15b-5p, hsa-miR-16-1-3p, hsa-miR-16-5p, hsa-miR-17-5p, hsa-miR-181a-5p, hsa-miR-184, hsa-miR-185-5p, hsa-miR-18a-5p, hsa-miR-193a-3p, hsa-miR-193a-5p, hsa-miR-193b-3p, hsa-miR-195-5p,
hsa-miR-196b-5p, hsa-miR-199a-3p, hsa-miR-199a-5p, hsa-miR-19a-3p, hsa-miR-200a-3p, hsa-miR-200b-3p, hsa-miR-200c-3p, hsa-miR-203a-3p, hsa-miR-203a-5p, hsa-miR-205-5p, hsa-miR-2054, hsa-miR-206, hsa-miR-208b-3p, hsa-miR-20a-5p, hsa-miR-20b-5p, hsa-miR-21-3p, hsa-miR-21-5p, hsa-miR-212-3p, hsa-miR-214-3p, hsa-miR-216a-5p, hsa-miR-216b-5p, hsa-miR-22-3p, hsa-miR-221-3p, hsa-miR-223-3p, hsa-miR-224-5p,
hsa-miR-23b-3p, hsa-miR-27a-3p, hsa-miR-27a-5p, hsa-miR-28-5p, hsa-miR-2861, hsa-miR-298, hsa-miR-29a-3p, hsa-miR-29b-1-5p, hsa-miR-29b-3p, hsa-miR-29c-3p, hsa-miR-300, hsa-miR-30a-5p, hsa-miR-30c-5p, hsa-miR-323a-3p, hsa-miR-326, hsa-miR-330-5p, hsa-miR-34a-3p, hsa-miR-34a-5p, hsa-miR-34b-3p, hsa-miR-34c-5p, hsa-miR-365a-3p, hsa-miR-369-3p, hsa-miR-3690, hsa-miR-370-3p, hsa-miR-378a-3p,
hsa-miR-378b, hsa-miR-378c, hsa-miR-378d, hsa-miR-378e, hsa-miR-378f, hsa-miR-378h, hsa-miR-378i, hsa-miR-422a, hsa-miR-424-5p, hsa-miR-448, hsa-miR-449a, hsa-miR-449b-5p, hsa-miR-450a-2-3p, hsa-miR-451a, hsa-miR-452-5p, hsa-miR-4524a-5p, hsa-miR-4524b-5p, hsa-miR-4633-3p, hsa-miR-4643, hsa-miR-4680-3p, hsa-miR-4682, hsa-miR-4689, hsa-miR-4691-3p, hsa-miR-4720-3p, hsa-miR-4732-5p,
hsa-miR-4753-5p, hsa-miR-486-5p, hsa-miR-490-5p, hsa-miR-491-5p, hsa-miR-492, hsa-miR-494-3p, hsa-miR-497-5p, hsa-miR-5003-5p, hsa-miR-503-5p, hsa-miR-504-5p, hsa-miR-519d-3p, hsa-miR-550a-3p, hsa-miR-5572, hsa-miR-5590-3p, hsa-miR-5692b, hsa-miR-5692c, hsa-miR-5701, hsa-miR-574-3p, hsa-miR-582-5p, hsa-miR-590-5p, hsa-miR-6072, hsa-miR-624-5p, hsa-miR-625-3p, hsa-miR-642b-5p, hsa-miR-6500-5p,
hsa-miR-6502-5p, hsa-miR-654-3p, hsa-miR-663a, hsa-miR-668-3p, hsa-miR-675-5p, hsa-miR-6762-3p, hsa-miR-6802-5p, hsa-miR-6873-5p, hsa-miR-6874-5p, hsa-miR-6891-3p, hsa-miR-7-5p, hsa-miR-708-5p, hsa-miR-744-5p, hsa-miR-7845-5p, hsa-miR-7849-3p, hsa-miR-875-5p, hsa-miR-888-5p, hsa-miR-892b, hsa-miR-9-3p, hsa-miR-92a-1-5p, hsa-miR-95-3p, hsa-miR-96-5p
